Organism: Mus musculus
Source: Mouse Genome Informatics, Mammalian Phenotype annotations of single-gene genotypes

Genes whose perturbation gives this phenotype (1):
- Hey2 (hairy/enhancer-of-split related with YRPW motif 2): Hey2<tm1Mtc>/Hey2<tm1Mtc> PMID:12454287

Phenotype: absent interventricular septum membranous part
absence of the membranous portion of the wall between the two lower chambers of the heart
Identifier: MP:0008824
Synonyms: absent ventricular membranous septum
Parent terms: is a abnormal interventricular septum membranous part morphology
